Gene set: Biosynthesis of unsaturated fatty acids
Species: Caenorhabditis elegans
Database: WormEnrichr library KEGG 2019
Set type: genes taking part in a curated pathway

Genes (22):
- elo-6 (Long chain fatty acid elongase 6)
- elo-5 (Long chain fatty acid elongase 5)
- stdh-1 (Putative steroid dehydrogenase 1)
- daf-22 (Non-specific lipid-transfer protein-like 2)
- let-767 (Very-long-chain 3-oxooacyl-coA reductase let-767)
- art-1 (putative very-long-chain enoyl-CoA reductase art-1)
- acox-1.1 (Acyl-coenzyme A oxidase acox-1.1)
- acox-1.5 (putative acyl-coenzyme A oxidase acox-1.5)
- fat-6 (Delta(9)-fatty-acid desaturase fat-6)
- stdh-3 (Putative steroid dehydrogenase 3)
- acox-1.4 (Acyl-coenzyme A oxidase acox-1.4)
- acox-1.3 (Acyl-coenzyme A oxidase acox-1.3)
- acox-1.2 (Acyl-coenzyme A oxidase acox-1.2)
- maoc-1 (MaoC-like domain-containing protein)
- fat-5 (Delta(9)-fatty-acid desaturase fat-5)
- stdh-2 (Putative steroid dehydrogenase 2)
- acox-3 (Acyl-coenzyme A oxidase acox-3)
- stdh-4 (Putative steroid dehydrogenase 4;Steroid dehydrogenase)
- acox-1.6 (Acyl-coenzyme A oxidase)
- dhs-28 (Ketoreductase domain-containing protein)
- fat-7 (Delta(9)-fatty-acid desaturase fat-7)
- hpo-8 (Very-long-chain (3R)-3-hydroxyacyl-CoA dehydratase hpo-8)
